Gene list: blm
Organism: Homo sapiens
Source: Harmonizome dataset GeneRIF Biological Term Annotations
Set type: biological term
Association: gene-biological term associations from literature-supported statements describing functions of genes
Measurement: association by literature curation
Bloom syndrome, RecQ helicase-like. The Bloom syndrome gene product is related to the RecQ subset of DExH box-containing DNA helicases and has both DNA-stimulated ATPase and ATP-dependent DNA helicase activities. Mutations causing Bloom syndrome delete or alter helicase motifs and may disable the 3'-5' helicase activity. The normal protein may act to suppress inappropriate recombination. [provided by RefSeq, Jul 2008] (NCBI Entrez Gene Database, 641)

Genes (57):
HNRNPUL2, TP53, APBB1, POLR1A, ATRX, SIRT1, SUMO3, BRIP1, WRN, BRCA1, CLDN4, TOP3A, TOP2A, FEN1, TP53BP1, MUS81, SLX4, SUPV3L1, TERF2, TEP1, CDK1, POT1, RAD50, SPIDR, MYH10,
NBN, ATR, RECQL5, RMI1, RECQL4, ERCC6L, SUMO2, RECQL, TOP1MT, FANCC, RIF1, RMI2, TTK, CLDN3, DNA2, MSH6, ATM, HSP90AA1, GEN1, LIG4, EXO1, RPA1, CHEK2, PML, RAD51,
TOPBP1, BLM, HNRNPUL1, CHEK1, MRE11, PRKAR1A, CDH3
